# NON-HODGKIN LYMPHOMA

Organism: Homo sapiens
Source: Enrichr library Jensen DISEASES Curated 2025
Set type: genes associated with a disease
Resource: http://diseases.jensenlab.org/

Genes (9):
CXCR4, KRT1, KRT5, SAA1, SAA2, MYD88, KRT14, ACTG1, ACTB
